increased histone H4-K8 acetylation at centromere outer repeat during vegetative growth
Schizosaccharomyces pombe, PomBase single-locus phenotype annotations

A cellular process phenotype observed in the vegetative growth phase of the life cycle in which acetylation of lysine at position 8 of histone H4 in centromere outer repeat regions occurs to a greater extent than normal.

Identifier: FYPO:0007309
Synonyms: increased histone H4-K8 acetylation at centromere otr during vegetative growth; increased histone H4-K8 acetylation at centromeric outer repeat region during vegetative growth; increased histone H4K8 acetylation at centromere outer repeat during vegetative growth
Parent terms: is a increased histone H4 acetylation during vegetative growth; is a increased histone H4-K8 acetylation during vegetative growth

Genes whose perturbation gives this phenotype (3):
- clr3 (class 2 histone deacetylase Clr3): clr3delta (deletion, Chromatin immunoprecipitation experiment) PMID:23851719
- clr4 (histone lysine H3-K9 methyltransferase (Suv39) Clr4): clr4delta (deletion, Chromatin immunoprecipitation experiment) PMID:23851719
- spt6 (transcription elongation factor Spt6): spt6-K20 (partial_amino_acid_deletion, Not assayed or wild type, Chromatin immunoprecipitation experiment) PMID:23851719
